U6 snRNA 3'-end processing
Sus scrofa, Gene Ontology annotations

Any process involved in forming the mature 3' end of a U6 snRNA molecule.

Identifier: GO:0034477
Synonyms: U6 snRNA 3' end processing
Parent terms: is a snRNA 3'-end processing
Aspect: biological process
Evidence codes: IBA biological aspect of ancestor; IEA electronic annotation

Genes annotated directly (2):
- TUT1 (terminal uridylyl transferase 1, U6 snRNA-specific): involved in, IEA
- USB1 (U6 snRNA biogenesis phosphodiesterase 1): involved in, IEA; IBA
